Hermansky-Pudlak syndrome type 7 ORPHA:231531
Homo sapiens, Enrichr library Orphanet Augmented 2021

Set type: genes associated with a disease
Resource: http://www.orphadata.org/

Genes (101):
LAMTOR4, RPP21, CNPPD1, POLR3GL, RNF113A, BACC1, ANP32B, IFNAR2, GRB2, CXorf65, LYSMD2, CORO1A, UXT, ARRB2, U2AF1L4, UBXN1, UCP2, NUBP1, KCNAB2, GPS2, RPA2, TBCC, RHOG, RANGRF, DNTTIP1,
TBC1D25, CCDC28A, CDKN2D, CAPZB, PIP4P1, PRR14, PSMB10, GMFG, SMDT1, MIF4GD, CTRL, CNPY3, SDR39U1, LENG1, ISY1, CSK, PQBP1, NPRL2, EIF1, STX4, DTNBP1, IGFLR1, CCDC12, ARID5A, USB1,
GPSM3, RBM22, HCST, RAB24, ZRSR2, RMC1, BCL7B, CTNNBL1, RPIA, UBALD2, GPATCH3, FCMR, NFKBIE, LSM10, MSL3, AIP, RNASEK, CCDC22, SMAP2, PCIF1, PCBP1, RGS19, SS18L2, TRAPPC1, WAS,
AD000671, EOLA1, UBL7, SCNM1, B9D2, CEACAM21, NOL12, SHLD1, MED10, CKLF, PSME1, SGF29, SNX11, C6orf136, CD37, EIF1B, ILKAP, CTDNEP1, PRR13, ICAM3, CD79B, CHMP4A, ARPC3, SP2, BATF,
NRF1
